Organism: Homo sapiens
Source: miEAA, miRBase Family precursor

microRNAs (3):
- hsa-mir-1255a
- hsa-mir-1255b-1
- hsa-mir-1255b-2

microRNA set: mir-1255
